GO term: establishment of planar polarity
Species: Drosophila melanogaster
Database: Gene Ontology annotations
Description: Coordinated organization of groups of cells in the plane of an epithelium, such that they all orient to similar coordinates.
Identifier: GO:0001736
Parent terms: is a establishment of tissue polarity; part of morphogenesis of a polarized epithelium
Child terms with annotated genes: establishment of imaginal disc-derived wing hair orientation (25); establishment of ommatidial planar polarity (57); establishment of planar polarity of follicular epithelium (2); establishment of planar polarity of embryonic epithelium (3); establishment of body hair or bristle planar orientation (6); microtubule cytoskeleton organization involved in establishment of planar polarity (3); protein localization involved in establishment of planar polarity (8)
Aspect: biological process
Evidence codes: IBA biological aspect of ancestor; IEA electronic annotation; IEP expression pattern; IGI genetic interaction; IMP mutant phenotype; TAS traceable author statement

Genes annotated directly (20):
- ATP6AP2 (ATPase H+ transporting accessory protein 2): involved in, IGI with fz PMID:20579883; IMP PMID:29995586
- dachs (dachs): involved in, IMP PMID:22499807; IMP PMID:27746048
- Dlish (Dachs ligand with SH3s): involved in, IMP PMID:27746048
- ds (dachsous): involved in, IMP PMID:15240556; IGI with ft PMID:20826534; IMP PMID:20826534; IMP PMID:22499807; 2 more
- dsh (dishevelled): involved in, IMP PMID:12540853; IMP PMID:21963539
- fj (four-jointed): involved in, IGI with Wnt4 PMID:15986451; IMP PMID:22499807
- flr (flare): involved in, IMP PMID:17565945
- ft (fat): involved in, IMP PMID:18077345; IGI with ds PMID:20826534; IMP PMID:20826534; IMP PMID:22399682; 3 more
- fz (frizzled): involved in, IMP PMID:10490098; IMP PMID:11703927; IMP PMID:12540853; IMP PMID:16163385; 1 more
- kermit (kermit): involved in, IMP PMID:24204696
- LIMK1 (LIM domain kinase 1): involved in, IMP PMID:16571634
- mwh (multiple wing hairs): involved in, TAS PMID:12414186
- Patj (patj): involved in, IMP PMID:15907474
- pk (prickle): involved in, IMP PMID:12015986
- Rok (Rho kinase): involved in, TAS PMID:12137730; IMP PMID:20833361
- stan (starry night): involved in, IMP PMID:10490098; IGI with dgo PMID:11703927; IMP PMID:17075008
- tow (target of wingless): involved in, IGI with fz PMID:17409077
- tsr (twinstar): involved in, IMP PMID:16571634
- Vang (Van Gogh): involved in, IEP PMID:12756182; IMP PMID:12756182; IBA
- Wnt4 (Wnt oncogene analog 4): involved in, IGI with fj PMID:15986451

Genes annotated directly: involved in, IEA (5):
Cad74A, Cad88C, in, kug, shg

Further genes annotated to more specific terms (61):
svp, sca, Abi, msk, ec, peb, scrib, Rho1, Cdc42, jbug, fw, hbs, dgo, cno, sano, Rala, bdg, Rac1, caup, chas, pnt, Abl, trol, ara, Pgcl,
Rap1, nmo, Pcyt1, mirr, kay, CG8320, Frl, nej, upd1, SMC3, lola, spen, Jra, ro, rin, app, S, spi, aos, hop, grh, aop, Mtl, CadN, N,
Ras85D, Galphao, CadN2, Egfr, frtz, sty, par-1, Rbsn-5, Shrm, btsz, Tak1
